naringin
Homo sapiens, DSigDB

Evidence: PubChem bioassay activity

Targets (2):
- EHMT2 (euchromatic histone lysine methyltransferase 2): Potency 44.6684 uM
- UBE2N (ubiquitin conjugating enzyme E2 N): IC50 6.662 uM; IC50 8.695 uM; IC50 5.771 uM; IC50 12.181 uM
